# Polyglucosan body myopathy type 1

Organism: Homo sapiens
Source: Orphanet rare diseases and associated genes

Polyglucosan body myopathy type 1 is a rare, genetic, glycogen storage disorder characterized by polyglucosan accumulation in various tissues, manifesting with progressive proximal muscle weakness in the lower limbs and rapidly progressive, usually dilated, cardiomyopathy. Hepatic involvement and growth retardation may be associated. Early-onset immunodeficiency and autoinflammation, presenting with recurrent bacterial infections, have also been reported.

Associated genes (1):
- RBCK1 (RANBP2-type and C3HC4-type zinc finger containing 1): disease-causing germline mutation(s) (loss of function), PMID:23798481 PMID:23674175

Identifier: ORPHA:397937
Parent terms: is a Neuromuscular disease with dilated cardiomyopathy; is a Glycogen storage disease; is a Neurometabolic disease; is a Muscular glycogenosis
